Gene list: Dystonia 12
Species: Homo sapiens
Database: Enrichr library Rare Diseases AutoRIF ARCHS4 Predictions
Set type: genes associated with a disease
Resource: https://amp.pharm.mssm.edu/geneshot/

Genes (200):
GAS7, RAB3A, SNAP91, GALNT17, RBFOX1, CPNE6, PREPL, TUBB4A, ATP1A3, SPTBN4, ATP1B2, SNCB, KCNQ2, PDZD4, FBXL16, PRKAR1B, SLC6A1, EPB41L1, DNAJC6, TPPP, DIRAS1, KCNT1, STXBP1, IQSEC3, ARHGEF25,
RUNDC3A, ARHGEF4, AK5, KIF1A, ARNT2, SEPTIN3, DOCK3, KCNJ9, PLEKHB1, DNAJB2, LYNX1, PPFIA3, AGAP2, SV2A, NYAP1, CEND1, MAP3K10, CAMK2A, RP5-1187M17.10, RAPGEF4, NDRG4, MTURN, ADGRB2, GABBR1, PTPN5,
VAMP2, PIANP, NDRG2, NAPB, PRKCZ, PHF24, KLC2, TMEM59L, RBFOX3, MTSS2, FAM131B, DDN, YWHAG, FAIM2, SV2B, ABCA2, CLIP3, OLFM1, SLC22A17, SCN2B, KIAA0513, NPTXR, CADM3, NCDN, CALM1,
ENO2, CHRM1, ASPNAT, NCS1, FBXO41, PKD1, MAPK8IP2, SULT4A1, CCK, CHN1, PALM, GRIN1, NRXN2, KCNS1, KIF5A, BRSK1, SCAMP5, PNMA8B, ADORA1, SLC1A2, UNC5A, NGEF, SLC17A7, PPFIA4, PACSIN1,
PRRT2, CAMKK2, B3GAT1, SNAP25, SYN1, RIMS3, CALM3, SLC6A17, HPCA, SCN1B, GDI1, LMTK3, TEF, APBB1, CACNG7, CAMK2B, DNM1, DLGAP3, SYT1, GABRA1, CPLX1, KCNA2, IQSEC2, PSD, ADAM11,
STMN3, ADCY1, RPH3A, B4GAT1, SEPTIN5, LGI3, SLC8A2, MAPRE3, MGAT5B, ATP2B2, BSN, KCNC1, RASGRF1, SNPH, CPLX2, DLGAP1, CLSTN3, SYP, KCNJ4, VSNL1, SLC6A7, CDK5R2, SYNPR, MAPK8IP1, SRCIN1,
PPP2R2C, SLC25A23, STX1B, TMEM151B, SYT11, CABP1, BRSK2, CHD5, CNTNAP1, MAPT, PAQR6, GPRC5B, CASKIN1, KIF3C, YWHAH, IDS, SYNGR1, KNDC1, HAPLN4, NPTX1, ADGRL1, PHYHIP, CALY, KCNC3, RAP1GAP,
SYN2, UNC13A, RAB6B, TMEM151A, GNAO1, CA11, APLP1, FAM163B, DIRAS2, PCDHGC5, ATP2B3, JPH4, PRRT1, HPCAL4, SLC12A5, STX1A, JPH3, HCN2, THRA, DLG4, GABRD, MAP1A, SEPTIN4, KCNH3, NRGN
